# CUP1-1 (metallothionein CUP1-1)

Organism: Saccharomyces cerevisiae
Source: TFLink, small-scale evidence

Targets (1):
- SUC2 (beta-fructofuranosidase SUC2): enzymatic study [Yeastract]; PMID 24170807, 25810078
